GO term: negative regulation of phospholipid biosynthetic process
Species: Mus musculus
Database: Gene Ontology annotations
Description: Any process that stops, prevents, or reduces the frequency, rate or extent of the chemical reactions and pathways resulting in the formation of phospholipids.
Identifier: GO:0071072
Synonyms: down regulation of phospholipid biosynthetic process; down-regulation of phospholipid biosynthetic process; downregulation of phospholipid biosynthetic process; negative regulation of phospholipid anabolism; negative regulation of phospholipid biosynthesis; negative regulation of phospholipid formation
Parent terms: is a negative regulation of lipid biosynthetic process; is a regulation of phospholipid biosynthetic process; is a negative regulation of phospholipid metabolic process
Regulates: negatively regulates phospholipid biosynthetic process
Child terms with annotated genes: negative regulation of phosphatidylinositol biosynthetic process (2); negative regulation of phosphatidic acid biosynthetic process (1); negative regulation of phosphatidylcholine biosynthetic process (1)
Aspect: biological process
Evidence codes: ISO sequence orthology

Genes annotated directly (1):
- Abca2 (ATP-binding cassette, sub-family A member 2): involved in, ISO

Further genes annotated to more specific terms (4):
Lpcat1, Lpin1, Pdgfa, Pdgfb
